Organism: Gallus gallus
Source: Gene Ontology annotations
Aspect: biological process
Evidence codes: IEA electronic annotation

Genes annotated directly (1):
- SEMA6A (semaphorin 6A): involved in, IEA

GO term: negative regulation of cell adhesion involved in sprouting angiogenesis
Any process that stops, prevents or reduces the frequency, rate or extent of cell adhesion involved in sprouting angiogenesis.
Identifier: GO:0106089
Parent terms: is a negative regulation of cell adhesion; is a negative regulation of sprouting angiogenesis
Regulates: negatively regulates cell adhesion involved in sprouting angiogenesis
